# Synthesis of PIPs at the Golgi membrane

Organism: Homo sapiens
Source: miEAA, miRPathDB Reactome mature

microRNAs (4):
- hsa-miR-324-3p
- hsa-miR-124-5p
- hsa-miR-26a-5p
- hsa-miR-503-5p
